Organism: Danio rerio
Source: FishEnrichr library GO Biological Process 2018
Set type: genes annotated to a Gene Ontology biological process

Genes (9):
dnm1l, marchf5l, ppargc1a, prkn, rhot1a, rhot1b, rhot2, si:dkey-32e23, slc25a1a

Set: regulation of mitochondrion organization (GO:0010821)
